# urinary tract obstruction

Organism: Rattus norvegicus
Source: Alliance of Genome Resources disease annotations
Evidence codes: IEA electronic annotation

Associated genes (1):
- Adamts1 (ADAM metallopeptidase with thrombospondin type 1 motif, 1): implicated via orthology, IEA based on Adamts1 (Mmu)

Further genes annotated to more specific terms (86):
- Bmp4 (bone morphogenetic protein 4)
- Gja4 (gap junction protein, alpha 4)
- Il1b (interleukin 1 beta)
- Nqo1 (NAD(P)H quinone dehydrogenase 1)
- Edn1 (endothelin 1)
- Ifng (interferon gamma)
- Irf5 (interferon regulatory factor 5)
- Cyp19a1 (cytochrome P450, family 19, subfamily a, polypeptide 1)
- Optn (optineurin)
- Cat (catalase)
- Casp12 (caspase 12)
- Scnn1a (sodium channel epithelial 1 subunit alpha)
- Adra1a (adrenoceptor alpha 1A)
- Col1a2 (collagen type I alpha 2 chain)
- Gja5 (gap junction protein, alpha 5)
- Hsd11b2 (hydroxysteroid 11-beta dehydrogenase 2)
- Scnn1g (sodium channel epithelial 1 subunit gamma)
- Gjb6 (gap junction protein, beta 6)
- Tgfb1 (transforming growth factor, beta 1)
- Col3a1 (collagen type III alpha 1 chain)
- Becn1 (beclin 1)
- Keap1 (Kelch-like ECH-associated protein 1)
- Il1rn (interleukin 1 receptor antagonist)
- Arg1 (arginase 1)
- Col1a1 (collagen type I alpha 1 chain)
- Mapk1 (mitogen activated protein kinase 1)
- Akt1 (AKT serine/threonine kinase 1)
- Mapk3 (mitogen activated protein kinase 3)
- Tbx18 (T-box transcription factor 18)
- Sell (selectin L)
- Cyp2j4 (cytochrome P450, family 2, subfamily j, polypeptide 4)
- Gja1 (gap junction protein, alpha 1)
- Tnf (tumor necrosis factor)
- Parp1 (poly (ADP-ribose) polymerase 1)
- Tnfrsf1b (TNF receptor superfamily member 1B)
- Cfl1 (cofilin 1)
- Mmp9 (matrix metallopeptidase 9)
- Timp1 (TIMP metallopeptidase inhibitor 1)
- Nos3 (nitric oxide synthase 3)
- Romo1 (reactive oxygen species modulator 1)
- Relb (RELB proto-oncogene, NF-kB subunit)
- Hif1a (hypoxia inducible factor 1 subunit alpha)
- Ngf (nerve growth factor)
- Bnc2 (basonuclin zinc finger protein 2)
- Agt (angiotensinogen)
- Ccl11 (C-C motif chemokine ligand 11)
- Sod2 (superoxide dismutase 2)
- Serpine1 (serpin family E member 1)
- Avpr2 (arginine vasopressin receptor 2)
- Ddit3 (DNA-damage inducible transcript 3)
- Htr2a (5-hydroxytryptamine receptor 2A)
- Ace (angiotensin I converting enzyme)
- Nos1 (nitric oxide synthase 1)
- Mmp7 (matrix metallopeptidase 7)
- Ccn2 (cellular communication network factor 2)
- Ptger2 (prostaglandin E receptor 2)
- Abl1 (ABL proto-oncogene 1, non-receptor tyrosine kinase)
- Irf1 (interferon regulatory factor 1)
- Adm (adrenomedullin)
- Icam1 (intercellular adhesion molecule 1)
- Casp9 (caspase 9)
- Havcr1 (hepatitis A virus cellular receptor 1)
- Drd1 (dopamine receptor D1)
- Casp7 (caspase 7)
- Havcr1l1 (hepatitis A virus cellular receptor 1 like 1)
- Fn1 (fibronectin 1)
- Timd2 (T-cell immunoglobulin and mucin domain containing 2)
- B2m (beta-2 microglobulin)
- Skil (SKI-like proto-oncogene)
- Lcn2 (lipocalin 2)
- Casp3 (caspase 3)
- Pak2 (p21 (RAC1) activated kinase 2)
- Gfer (growth factor, augmenter of liver regeneration)
- Adcy6 (adenylate cyclase 6)
- Havcr1l2 (hepatitis A virus cellular receptor 1 like 2)
- Nppa (natriuretic peptide A)
- Gjb2 (gap junction protein, beta 2)
- Tnfrsf1a (TNF receptor superfamily member 1A)
- Hspa5 (heat shock protein family A (Hsp70) member 5)
- Mtor (mechanistic target of rapamycin kinase)
- Lum (lumican)
- Tbxas1 (thromboxane A synthase 1)
- Eln (elastin)
- Pdgfb (platelet derived growth factor subunit B)
- Arg2 (arginase 2)
- Scnn1b (sodium channel epithelial 1 subunit beta)

Identifier: DOID:5200
Synonyms: obstructive uropathy; urinary obstruction
Parent terms: is a urinary system disease
Child terms with annotated genes: ureteropelvic junction obstruction (4); hydronephrosis (12); urethral obstruction (19); bladder neck obstruction (12); ureteral obstruction (63)
